Organism: Sus scrofa
Source: Gene Ontology annotations
Aspect: biological process
Evidence codes: IBA biological aspect of ancestor; IEA electronic annotation

Genes annotated directly (3):
- G2E3 (G2/M-phase specific E3 ubiquitin protein ligase): involved in, IBA
- URI1 (URI1 prefoldin like chaperone): involved in, IBA; IEA
- SRC (SRC proto-oncogene, non-receptor tyrosine kinase): involved in, IBA; IEA

Genes annotated directly: involved in, IEA (8):
DDX3X HERPUD1 HYOU1 KDSR MMP9 PARL PINK1 PLAUR

Further genes annotated to more specific terms (43):
SNAI2, SNAI1, RACK1, SELENOS, MARCHF7, ACKR3, CTNNB1, PPIA, IL10, CDKN2D, NME5, CCAR2, HSPB1, CXCL12, DDIAS, CLU, MIF, WNT1, NFE2L2, TMEM161A, CD44, DNAJA1, LRRK2, BCL2L12, SOD2,
CREB3, HIF1A, CD74, XBP1, SYVN1, PTGS2, FZD1, BCL2L1, TRIM32, TMBIM6, PRKN, MDM2, KDM1A, ATF4, NONO, ATAD5, EPO, PTPN1

GO term: negative regulation of intrinsic apoptotic signaling pathway
Any process that stops, prevents or reduces the frequency, rate or extent of intrinsic apoptotic signaling pathway.
Identifier: GO:2001243
Synonyms: negative regulation of intrinsic apoptotic pathway; negative regulation of intrinsic apoptotic signalling pathway; negative regulation of mitochondrial-mediated apoptotic pathway
Parent terms: is a negative regulation of intracellular signal transduction; is a negative regulation of apoptotic signaling pathway; is a regulation of intrinsic apoptotic signaling pathway
Regulates: negatively regulates intrinsic apoptotic signaling pathway
Child terms with annotated genes: negative regulation of oxidative stress-induced intrinsic apoptotic signaling pathway (15); negative regulation of intrinsic apoptotic signaling pathway in response to osmotic stress (2); negative regulation of intrinsic apoptotic signaling pathway in response to DNA damage (17); negative regulation of endoplasmic reticulum stress-induced intrinsic apoptotic signaling pathway (9); negative regulation of intrinsic apoptotic signaling pathway by p53 class mediator (8); negative regulation of hypoxia-induced intrinsic apoptotic signaling pathway (2); negative regulation of nitrosative stress-induced intrinsic apoptotic signaling pathway (1)
